# PEPCID

Organism: Homo sapiens
Source: DSigDB
Evidence: text mining of abstracts

Genes named with it (7):
- ATP4A (ATPase H+/K+ transporting subunit alpha): PMID 22678358, 22122999, 23221519, 22147077, 22348833, 22886368
- CYP2C8 (cytochrome P450 family 2 subfamily C member 8): PMID 20663999, 24615745, 23003006, 23003006, 22472213, 22313038
- DSC2 (desmocollin 2): PMID 22923352, 24577924, 20044907, 23286884, 23351981, 24184218
- HBB (hemoglobin subunit beta): PMID 24019126, 22460460, 22564358, 22905795, 23074547, 22497427
- HRH2 (histamine receptor H2): PMID 22183857, 23687524, 24655024, 24655024, 23220070, 22592911
- IL2 (interleukin 2): PMID 21348776, 21348776, 22731929, 22731929, 20423231, 20423231
- MPO (myeloperoxidase): PMID 21602607, 20723003, 24019562, 20586851, 24904723
